Organism: Caenorhabditis elegans
Source: WormEnrichr library RNAi Phenotypes WormBase 2018
Set type: genes associated with a phenotype

Genes (13):
- aps-2 (AP complex subunit sigma)
- dpy-23 (AP-2 complex subunit mu)
- let-381 (Forkhead box protein F)
- nhr-40 (Nuclear hormone receptor family member nhr-40)
- pat-2 (Integrin alpha pat-2)
- pop-1 (Protein pop-1)
- pos-1 (RNA-binding protein pos-1)
- syd-9 (Zinc finger protein syd-9)
- tni-1 (Troponin I 1)
- tni-3 (Troponin I 3)
- unc-27 (Troponin I 2)
- Y48G8AL.15 (nucleoside-diphosphate kinase)
- Y65B4BL.6 ((Na+)-NQR maturation NqrM)

Gene list: body morphology variant WBPhenotype:0000072
